Highly expressed in Fibroblast embryonic
Homo sapiens, miEAA, Cellular miRNAome Highly expressed mature

microRNAs (11):
- hsa-miR-127-3p
- hsa-miR-125b-5p
- hsa-miR-21-5p
- hsa-miR-199a-3p
- hsa-let-7i-5p
- hsa-miR-222-3p
- hsa-miR-148a-3p
- hsa-miR-100-5p
- hsa-miR-143-3p
- hsa-miR-221-3p
- hsa-miR-10a-5p
